Organism: Homo sapiens
Source: Harmonizome dataset PFOCR Pathway Figure Associations 2023
Set type: pathway

Genes (12):
- BAD (BCL2 associated agonist of cell death)
- CAT (catalase)
- CDK1 (cyclin dependent kinase 1)
- EGFR (epidermal growth factor receptor)
- GRB2 (growth factor receptor bound protein 2)
- HRAS (HRas proto-oncogene, GTPase)
- IGF1 (insulin like growth factor 1)
- IRS1 (insulin receptor substrate 1)
- MAP2K1 (mitogen-activated protein kinase kinase 1)
- MAP2K2 (mitogen-activated protein kinase kinase 2)
- MAPK1 (mitogen-activated protein kinase 1)
- PDPK1 (3-phosphoinositide dependent protein kinase 1)

Set: PMC3186862__F1
BAD pathway in genes associated with induced cisplatin-resistance (Pathway Figure Optical Character Recognition, )
Study: PMC3186862
Link: https://pfocr.wikipathways.org/figures/PMC3186862__F1.html
